Organism: Homo sapiens
Source: miEAA, NPInter precursor

microRNAs (3):
hsa-mir-181d hsa-mir-24-1 hsa-mir-181c

microRNA set: NOP56
